Disease: autosomal recessive osteopetrosis 5
Species: Mus musculus
Database: Alliance of Genome Resources disease annotations
Description: An osteopetrosis characterized by autosomal recessive inheritance that has material basis in mutation in the OSTM1 gene on chromosome 6q21.
Identifier: DOID:0110939
Synonyms: infantile malignant osteopetrosis 3; OPTB5; OSTM1-RELATED CONDITION
Parent terms: is a autosomal recessive disease; is a osteopetrosis
Evidence codes: IEA electronic annotation; TAS traceable author statement

Associated genes (1):
- Ostm1 (osteopetrosis associated transmembrane protein 1): implicated, TAS (Ostm1<gl>) PMID:1155801 | implicated via orthology, IEA based on OSTM1 (Hsa)
